hamartoma of the eye
Homo sapiens, Harmonizome dataset HPO Gene-Disease Associations

A hamartoma (disordered proliferation of mature tissues) which can originate from any tissue of the eye. (Human Phenotype Ontology, HP_0010568)

Link: http://compbio.charite.de/hpoweb/showterm?id=HP:0010568
Set type: phenotype
Association: gene-phenotype associations by mapping disease genes to disease phenotypes
Measurement: association by data aggregation

Genes (13):
- KRT1 (keratin 1)
- NF2 (NF2, moesin-ezrin-radixin like (MERLIN) tumor suppressor)
- PIK3CA (phosphatidylinositol-4,5-bisphosphate 3-kinase catalytic subunit alpha)
- SDHC (succinate dehydrogenase complex subunit C)
- SDHB (succinate dehydrogenase complex iron sulfur subunit B)
- AKT1 (AKT serine/threonine kinase 1)
- SDHD (succinate dehydrogenase complex subunit D)
- KLLN (killin, p53 regulated DNA replication inhibitor)
- PTEN (phosphatase and tensin homolog)
- KRT10 (keratin 10)
- TSC2 (TSC complex subunit 2)
- NF1 (neurofibromin 1)
- TSC1 (TSC complex subunit 1)
